# nucleosome

Organism: Rattus norvegicus
Source: Gene Ontology annotations
Aspect: cellular component
Evidence codes: IBA biological aspect of ancestor; IDA direct assay; IEA electronic annotation; ISO sequence orthology; ISS sequence or structural similarity

A complex comprised of DNA wound around a multisubunit core and associated proteins, which forms the primary packing unit of DNA into higher order structures.

Genes annotated directly (7):
- Glyr1 (glyoxylate reductase 1 homolog): part of, ISS; ISO
- H1f4 (H1.4 linker histone, cluster member): part of, IDA PMID:9109385; IEA
- H2bc1 (H2B clustered histone 1): part of, IEA; ISS; IBA; ISO
- Macroh2a1 (macroH2A.1 histone): part of, IDA PMID:1529340; IEA; IBA
- Mphosph8 (M-phase phosphoprotein 8): part of, ISS; ISO
- Tnp1 (transition protein 1): part of, IEA; ISS; IBA; ISO
- Tnp2 (transition protein 2): part of, IEA; ISS; IBA; ISO

Genes annotated directly: part of, IEA; IBA (6):
ENSRNOG00000062927, H2az2l1, H2bc4, H3f3bl2, Hist1h2bg, Hist3h2ba

Genes annotated directly: part of, IEA; ISO (25):
Brd8 Cenpa Dmap1 Ep400 H2bc12 H2bc12l1 H2bc14 H2bc18 H2bc21 H2bc27 H2bc3 H2bc8 H2bc9 H3f3l1 H4c1 H4c14 H4c8 H4cl1 Hils1 Hist1h2ao Irf4 Kdm1b Mbtd1 Ruvbl2 Vps72

Genes annotated directly: part of, ISO (16):
Meaf6, Actb, Actl6a, Kat5, Tcf3, Slf1, Ruvbl1, Epc1, Ing3, Morf4l1, Epc2, Yeats4, Sphk2, Trrap, Morf4l2, Mrgbp

Genes annotated directly: part of, IEA (18):
- H2bl1 (H2B.L histone variant 1)
- Kat6a (lysine acetyltransferase 6A)
- Prm1 (protamine 1)
- H4f3 (H1.3 linker histone, cluster member)
- H2al3 (H2A.L variant histone 3)
- Kat6b (lysine acetyltransferase 6B)
- H1f5 (H1.5 linker histone, cluster member)
- H1f8 (H1.8 linker histone)
- H2ap (H2A.P histone)
- H1f10 (H1.10 linker histone)
- Hp1bp3 (heterochromatin protein 1, binding protein 3)
- Macroh2a2 (macroH2A.2 histone)
- H1f2 (H1.2 linker histone, cluster member)
- H1f1 (H1.1 linker histone, cluster member)
- H1f0 (H1.0 linker histone)
- H3f3al3 (H3.3 histone A like 3)
- Shprh (SNF2 histone linker PHD RING helicase)
- H1f6 (H1.6 linker histone, cluster member)

Genes annotated directly: part of, IEA; IBA; ISO (38):
- H2ab2 (H2A.B variant histone 2)
- H2ac1 (H2A clustered histone 1)
- H2ac10 (H2A clustered histone 10)
- H2ac12 (H2A clustered histone 12)
- H2ac18 (H2A clustered histone 18)
- H2ac20 (H2A clustered histone 20)
- H2ac21 (H2A clustered histone 21)
- H2ac23 (H2A clustered histone 23)
- H2ac25 (H2A clustered histone 25)
- H2ac4 (H2A clustered histone 4)
- H2aj (H2A.J histone)
- H2ax (H2A.X variant histone)
- H2az1 (H2A.Z variant histone 1)
- H2az2 (H2A.Z variant histone 2)
- H2az2l2 (H2A.Z histone variant 2 like 2)
- H2az2l3 (H2A.Z histone variant 2 like 3)
- H2bc6 (H2B clustered histone 6)
- H2bcl1 (H2B clustered histone like 1)
- H2bcl2 (H2B clustered histone like 2)
- H3c1 (H3 clustered histone 1)
- H3c10 (H3 clustered histone 10)
- H3c13 (H3 clustered histone 13)
- H3c15 (H3 clustered histone 15)
- H3f3a (H3.3 histone A)
- H3f3b (H3.3 histone B)
- Hist1h2ac (histone cluster 1 H2A family member C)
- Hist1h2af (histone cluster 1 H2A family member F)
- Hist1h2ah (histone cluster 1 H2A family member H)
- Hist1h2ai (histone cluster 1, H2ai)
- hist1h2ail2 (histone cluster 1, H2ai-like2)
- Hist1h2al1 (histone cluster 1 H2A family like 1)
- Hist1h2an (histone cluster 1, H2an)
- Hist1h2bo (histone cluster 1 H2B family member O)
- Hist1h2bq (histone cluster 1 H2B family member Q)
- Hist1h3b (histone cluster 1, H3b)
- Hist2h2aa2 (histone cluster 2 H2A family member A2)
- LOC100910554 (histone H2A type 1-like)
- LOC120097727 (uncharacterized LOC120097727)

Identifier: GO:0000786
Parent terms: is a protein-DNA complex; part of chromatin
Child terms with annotated genes: CENP-A containing nucleosome (40)
